Transcription factor: HOXC8 (homeobox C8)
Species: Homo sapiens
Database: ChEA3 tissue library, retina
Content: genes co-expressed with the factor in samples of this tissue

Co-expressed genes (300):
KRT8P31, EFHD2, HOXA3, HNRNPA1P35, TERT, KRT8P14, PTX3, EIF4BP6, KRT8P3, EIF5AL1, GAPDHP61, PSME2, MT1JP, EBNA1BP2, PTTG1, RPL3P1, RPS19P3, G0S2, KRT8P9, CTD-2666L21.2, RP11-330L19.2, KRT18P18, CDC20, RPL17P33, RP11-383G10.3,
RP11-691N7.6, RPL7P46, CTA-351J1.1, AC091492.2, KRT8P7, RPL35P1, RP11-140L24.4, PMAIP1, KRT8P24, EEF1A1P30, RPS2P35, RP11-296A18.5, KRT8P8, RPSAP46, RP11-324J13.1, AC090498.1, RP11-516A11.1, KRT8P13, RP11-824M15.3, EEF1A1P25, HNRNPCP2, RP11-159H3.1, RP11-564A8.4, KRT8P5, RPSAP61,
KRT8P35, EEF1A1P19, AP000281.1, RPL12P33, RPS2P4, LDHBP2, RPSAP55, RP11-570G20.1, ACTBP2, RPL12P19, RP5-867C24.1, KRT8P49, EEF1A1P4, RPSAP29, RP11-183G22.1, NUP37, FHP1, RP11-553P9.1, EIF4A1P9, LDHAP4, RPL7AP8, RPL13AP3, RP11-475C16.1, KRT8P20, RPL7P19,
RP11-133K1.1, RP11-122G18.7, TREX2, KRT8P1, MSNP1, CTC-451P13.1, RP11-627K11.1, RP11-69L16.5, KRT8P33, RP3-375P9.2, KRT8P45, RP5-878I13.1, EIF4BP3, RPL15P18, YBX1P6, NPM1P12, RPL13P2, EEF1A1P29, CTA-215D11.4, RP11-316K19.3, RPSAP45, RP11-572F4.1, RP11-392P7.1, RP11-219G10.1, RPL3P9,
AC073072.7, CTC-484M2.1, RP11-193H5.2, RPL7P26, RP11-630I5.1, KRT8P36, RP11-134G8.6, RPS3AP43, KRT8P48, KRT8P11, TUBBP2, RPS2P2, HNRNPA1P50, BTF3P10, RPL29P12, AC073610.5, RPS2P48, GAPDHP64, RPSAP76, KRT18P15, RPSAP8, RPL5P34, RPL7AP30, LDHAP7, RPL7AP38,
RP11-372E1.1, RPL10AP6, RP11-397E7.1, RPL15P2, RPL13AP6, PTTG2, SERPINH1P1, RP11-459A10.1, RPL5P3, RPS26P54, RPS10P2, HNRNPA1P63, AC005480.1, RP1-40G4P.1, KRT18P1, GAPDHP58, YWHAEP5, EEF1GP5, KRT8P42, GAPDHP2, KRT18P52, RP11-364L4.1, RP11-983G14.3, RPL13P12, EEF1A1P22,
KRT8P17, ACTG1P11, ACTG1P2, HNRNPCP4, NACA2, PKMP5, AC006386.1, AC012005.1, CTC-448F2.3, GAPDHP68, PPIAP6, RPSAP12, KRT8P41, GFPT2, GAPDHP38, PSME2P2, RP11-730G20.2, HSPA8P1, RP11-111F16.2, HES7, KRT18P11, PKMP1, TK1, RP11-941H19.2, KRT8P32,
NPM1P46, AC093107.7, RPL3P7, RP11-170M17.2, RPL37P2, RPSAP19, RPS10P5, RP11-114H7.1, HSP90AA4P, RPSAP49, RPSAP17, HSPD1P7, RP11-462L8.2, YBX1P1, RPL36A-HNRNPH2, SRP72P1, GAPDHP73, RPS5P3, RPSAP52, IPO8P1, EEF1A1P28, AC004692.5, KRT8P43, KRT18P14, AC022210.2,
RPL23AP74, KRT18P38, HMGB1P24, CTD-2287O16.1, RP11-12M9.4, RPLP0P6, HOXD4, PGAM4, SHMT2, KRT18P16, RP11-129B9.1, RPL19P21, RPL10P1, RP11-212P7.1, RP11-193E15.4, RP11-734J24.1, BANF1P3, BZW1P1, RPS8P10, EEF1A1P24, RPL3P5, RP3-337H4.6, RNASEK-C17orf49, RCN1P1, KRT18P36,
TUBAP2, EIF4A1P4, RP11-79P5.10, RPSAP6, FTH1P21, RP11-435F17.1, RP11-7D5.2, RPSAP10, RPSAP75, HNRNPA1P52, RPL7P6, KRT18P65, RP11-1378G18.1, RP11-297L17.6, RPSAP2, RP11-83J16.1, AC139143.2, HMGN2P4, HNRNPA1P62, AC000089.3, RP11-429H5.1, PTGDR2, RPL7P36, GAPDHP69, ANXA2P3,
RP11-169K16.8, RPL9P32, MYL12AP1, NPM1P34, AC104297.1, RPSAP69, MRPL11, BIRC5, RPS7P14, RPL21P8, RPS7P10, KRT8P25, RPL7P12, HNRNPKP4, HNRNPA1P11, PA2G4P2, RPL10AP1, EEF1A1P8, FAUP1, HNRNPA1P60, EEF1A1P16, AC009245.3, RP11-389O22.5, RPL7AP34, HSP90B3P,
AC010522.1, RPS18P12, RPL4P1, RPS2P6, RP11-745A24.2, RPL17P44, HNRNPA1P8, RP11-447H19.1, RPSAP11, RPSAP47, UBE2SP1, SNRPB, RPLP0P11, RPL5P28, AC073264.10, AC017083.2, PPIAP21, NPM1P35, HNRNPA1P4, RPL7P48, RPS3AP9, RP11-192C21.1, EEF1A1P13, RPL21P7, NPM1P42
